inner labial neuron
Caenorhabditis elegans, Alliance of Genome Resources curated wild-type expression

neuron type, member of a set of 12 neurons of the inner labial sensilla.

Identifier: WBbt:0005117
Parent terms: is a ciliated neuron; part of inner labial sensillum
Child terms with annotated genes: IL2 neuron (79); IL1 neuron (66)

Genes expressed here (68):
- ace-2 (Carboxylic ester hydrolase): (Nematoda Life Stage, in situ reporter) PMID:12911746
- arl-13 (ADP-ribosylation factor-like protein 13B): (Nematoda Life Stage, in situ reporter) PMID:15916950; (Nematoda Life Stage, in situ reporter) PMID:15314642
- arl-6 (ADP-ribosylation factor-like protein 6): (Nematoda Life Stage, in situ reporter) PMID:15314642
- ast-1 (Transcription factor ast-1): (Nematoda Life Stage, in situ reporter) PMID:16584723
- bbs-1 (BBSome complex member BBS1): (Nematoda Life Stage, in situ reporter) PMID:14520415
- bbs-2 (BBSome complex member bbs-2): (Nematoda Life Stage, in situ reporter) PMID:14520415
- bbs-5 (BBSome complex member bbs-5): (Nematoda Life Stage, in situ reporter) PMID:15137946
- bbs-8 (Tetratricopeptide repeat protein 8): (Nematoda Life Stage, in situ reporter) PMID:14520415
- C33A12.4 (TFIP11): (Nematoda Life Stage, in situ reporter) PMID:15693946
- che-13 (Intraflagellar transport protein che-13): (Nematoda Life Stage, in situ reporter) PMID:12651157
- clc-6 (Clc-like protein): (Nematoda Life Stage, in situ reporter) PMID:15693946
- ddn-2 (Protein sleepless): (Nematoda Life Stage, in situ reporter) PMID:29301909
- djr-1.2 (Glutathione-independent glyoxalase DJR-1.2): (Nematoda Life Stage, in situ reporter) PMID:22523093
- dyf-1 (Tetratricopeptide repeat protein 30 homolog): (Nematoda Life Stage, in situ reporter) PMID:15916950
- dyf-11 (TRAF3-interacting protein 1): (Nematoda Life Stage, in situ reporter) PMID:18245347
- dyf-13 (Intraflagellar transport protein 56 homolog): (Nematoda Life Stage, in situ reporter) PMID:15916950
- dyf-18 (Protein kinase domain-containing protein): (Nematoda Life Stage, in situ reporter) PMID:15916950
- dyf-5 (Serine/threonine-protein kinase dyf-5): (Nematoda Life Stage, in situ reporter) PMID:17420466
- dyf-6 (Intraflagellar transport protein 46 homolog): (Nematoda Life Stage, in situ reporter) PMID:16648645
- dylt-2 (Tctex1 domain-containing protein 2): (Nematoda Life Stage, in situ reporter) PMID:15790967; (Nematoda Life Stage, in situ reporter) PMID:15916950
- dyrb-1 (Dynein light chain roadblock): (Nematoda Life Stage, in situ reporter) PMID:21695221
- F47G4.5 (Katanin_con80 domain-containing protein): (Nematoda Life Stage, in situ reporter) PMID:26714646
- F59G1.4 (LisH domain-containing protein;VQ domain-containing protein): (Nematoda Life Stage, in situ reporter) PMID:17174523
- gcy-19 (Guanylate cyclase): (Nematoda Life Stage, in situ reporter) PMID:19875417
- hyls-1 (Centriolar and ciliogenesis-associated protein hyls-1;Hydrolethalus syndrome protein 1 homolog): (Nematoda Life Stage, immunohistochemistry) PMID:19656802
- ifta-1 (Anaphase-promoting complex subunit 4-like WD40 domain-containing protein): (Nematoda Life Stage, in situ reporter) PMID:15916950
- igcm-1 (B-cell receptor CD22-like): (Nematoda Life Stage, in situ reporter) PMID:19341471
- ins-11 (B-chain-like peptide): (Nematoda Life Stage, in situ reporter) PMID:29405821
- ins-2 (putative insulin-like peptide beta-type 2): (Nematoda Life Stage, in situ reporter) PMID:11274053
- ins-22 (putative insulin-like peptide alpha-type 2): (Nematoda Life Stage, in situ reporter) PMID:11274053
- ins-23 (putative insulin-like peptide alpha-type 3): (Nematoda Life Stage, in situ reporter) PMID:11274053
- ins-3 (putative insulin-like peptide beta-type 3): (Nematoda Life Stage, in situ reporter) PMID:11274053
- ins-4 (putative insulin-like peptide beta-type 1): (Nematoda Life Stage, in situ reporter) PMID:11274053
- ins-5 (Putative insulin-like peptide beta-type 6): (Nematoda Life Stage, in situ reporter) PMID:11274053
- ins-6 (putative insulin-like peptide beta-type 5): (Nematoda Life Stage, in situ reporter) PMID:11274053
- ins-7 (Insulin-like peptide 7;putative insulin-like peptide beta-type 4): (Nematoda Life Stage, in situ reporter) PMID:11274053
- ins-8 (INSulin related): (Nematoda Life Stage, in situ reporter) PMID:11274053
- jbts-14 (Transmembrane protein 237 homolog): (Nematoda Life Stage, in situ reporter) PMID:15693946
- kal-1 (WAP-type 'four-disulfide core): (Nematoda Life Stage, in situ reporter) PMID:11493519
- kap-1 (Kinesin-associated protein): (Nematoda Life Stage, immunohistochemistry) PMID:9950681
- klp-11 (Kinesin-like protein): (Nematoda Life Stage, immunohistochemistry) PMID:9950681
- lst-1 (Lateral signaling target 1 protein): (Nematoda Life Stage, in situ reporter) PMID:18629017
- mks-1 (MecKel-Gruber Syndrome (MKS) homolog): (Nematoda Life Stage, in situ reporter) PMID:15790967
- mks-3 (Meckelin): (Nematoda Life Stage, in situ reporter) PMID:21740898
- mks-6 (C2 domain-containing protein): (Nematoda Life Stage, in situ reporter) PMID:15916950
- mksr-2 (B9 domain-containing protein 2): (Nematoda Life Stage, in situ reporter) PMID:15916950
- nhr-22 (Nuclear hormone receptor family member nhr-22): (Nematoda Life Stage, in situ reporter) PMID:18629017
- nlp-11 (Neuropeptide-like peptide 11): (Nematoda Life Stage, in situ reporter) PMID:10676452
- nlp-6 (Neuropeptide-Like Protein): (Nematoda Life Stage, in situ reporter) PMID:10676452
- nphp-1 (Nephrocystin-1-like protein): (Nematoda Life Stage, in situ reporter) PMID:15693946
- nphp-2 (ANK_REP_REGION domain-containing protein): (Nematoda Life Stage, in situ reporter) PMID:15916950; (Nematoda Life Stage, in situ reporter) PMID:25501555
- nphp-4 (uncharacterized protein): (Nematoda Life Stage, in situ reporter) PMID:15693946
- nssp-59 (Protein quiver): (Nematoda Life Stage, in situ reporter) PMID:21740898
- nubp-1 (Cytosolic Fe-S cluster assembly factor NUBP1 homolog): (Nematoda Life Stage, in situ reporter) PMID:23807208
- osm-12 (BBSome complex member bbs-7): (Nematoda Life Stage, in situ reporter) PMID:14520415
- osm-3 (Osmotic avoidance abnormal protein 3): (Nematoda Life Stage, immunohistochemistry) PMID:9950681
- osm-5 (Intraflagellar transport protein 88 homolog): (Nematoda Life Stage, in situ reporter) PMID:11290289; (Nematoda Life Stage, immunohistochemistry) PMID:11290289
- pkc-2 (Protein kinase C;Protein kinase C-like 2): (Nematoda Life Stage, northern) PMID:9045693
- R05G6.10 (Ras-GEF domain-containing family member 1B;Ras-GEF domain-containing protein): (Nematoda Life Stage, in situ reporter) PMID:24098140
- sin-3 (Paired amphipathic helix protein sin-3): (Nematoda Life Stage, in situ reporter) PMID:17506990
- smp-2 (Sema domain-containing protein): (Nematoda Life Stage, in situ reporter) PMID:11959817
- snf-3 (Sodium- and chloride-dependent betaine transporter): (Nematoda Life Stage, in situ reporter) PMID:24212673
- sng-1 (Synaptogyrin homolog 1): (Nematoda Life Stage, in situ reporter) PMID:21689733
- srab-12 (Serpentine Receptor, class AB (class A-like)): (Nematoda Life Stage, in situ reporter) PMID:15618405
- tmem-17 (transmembrane 17 domain-containing protein): (Nematoda Life Stage, in situ reporter) PMID:21740898
- tmem-231 (Transmembrane protein 231): (Nematoda Life Stage, in situ reporter) PMID:21740898
- tub-1 (Tubby protein homolog 1): (Nematoda Life Stage, in situ reporter) PMID:15790967
- vps-35 (Vacuolar protein sorting-associated protein 35): (Nematoda Life Stage, in situ reporter) PMID:17174523

Further genes annotated to more specific terms (106):
acc-2, ace-3, ace-4, agr-1, aqp-6, arrd-4, asic-2, ccpp-1, ceh-100, ceh-18, ceh-21, ceh-30, ceh-32, ceh-38, ceh-39, ceh-41, ceh-43, ceh-44, ceh-48, ceh-58, ceh-74, ceh-82, ceh-88, cfi-1, cha-1,
che-2, cho-1, cil-7, clhm-1, daf-1, daf-19, daf-25, daf-37, daf-38, daf-9, ddn-1, deg-1, deg-3, des-2, dma-1, dop-3, dop-6, dyf-3, eat-20, eat-4, efn-2, egl-2, egl-4, egl-43, elp-1,
enpp-1, exc-7, flp-3, flp-32, goa-1, inx-12, inx-18, klp-6, kpc-1, lag-2, lgc-38, lgc-53, lgc-55, lin-41, lys-1, madd-4, mapk-15, mec-6, mir-124, nas-13, ncr-1, nfya-1, nfyb-1, nmgp-1, npr-1,
npr-10, npr-5, odr-2, oig-1, osm-6, osm-9, pnc-1, poml-1, rab-28, ref-2, sox-2, spg-20, srg-5, srh-71, srr-7, sru-12, tba-6, tcl-2, top-1, trp-4, trpa-1, ttll-11, unc-103, unc-17, unc-39,
unc-5, unc-7, unc-8, unc-86, unc-9, zfh-2
